Corynebacterium phage BFK20: curated Gene Ontology annotations
Source: UniProt-GOA
Evidence codes: EXP inferred from experiment; IDA direct assay

DNA-directed DNA polymerase activity (molecular function, GO:0003887)
- ORF43 (Gp43, RepA like protein): enables, EXP PMID:22108584

helicase activity (molecular function, GO:0004386)
- ORF43: enables, IDA PMID:26277776

single-stranded DNA helicase activity (molecular function, GO:0017116)
- ORF43: enables, IDA PMID:26277776
